Organism: Mus musculus
Source: miEAA, miRWalk GO mature

microRNAs (1):
mmu-miR-127-3p

microRNA set: GO0019864 igg binding
